# spermidine biosynthetic process

Organism: Caenorhabditis elegans
Source: Gene Ontology annotations
Aspect: biological process
Evidence codes: IBA biological aspect of ancestor; IDA direct assay; IEA electronic annotation

The chemical reactions and pathways resulting in the formation of spermidine, N-(3-aminopropyl)-1,4-diaminobutane.

Genes annotated directly (2):
- smd-1 (S-adenosylmethionine decarboxylase beta chain): involved in, IDA PMID:12674502; IEA; IBA
- spds-1 (PABS domain-containing protein): involved in, IBA

Identifier: GO:0008295
Synonyms: spermidine anabolism; spermidine biosynthesis; spermidine formation; spermidine synthesis
Parent terms: is a polyamine biosynthetic process; is a spermidine metabolic process
